GABAPENTIN
Homo sapiens, DGIdb

Targets (40):
- CACNG2 (calcium voltage-gated channel auxiliary subunit gamma 2): modulator; ChEMBL
- CACNA1S (calcium voltage-gated channel subunit alpha1 S): modulator; ChEMBL
- CACNB2 (calcium voltage-gated channel auxiliary subunit beta 2): modulator; ChEMBL
- CYP1A2 (cytochrome P450 family 1 subfamily A member 2): PharmGKB
- CACNA1B (calcium voltage-gated channel subunit alpha1 B): modulator; ChEMBL, TEND, TdgClinicalTrial
- CACNA2D2 (calcium voltage-gated channel auxiliary subunit alpha2delta 2): modulator; ChEMBL, TEND, TdgClinicalTrial
- KCNQ5 (potassium voltage-gated channel subfamily Q member 5): activator; GuideToPharmacology
- CACNA2D1 (calcium voltage-gated channel auxiliary subunit alpha2delta 1): modulator; ChEMBL, TEND, TdgClinicalTrial
- CACNG7 (calcium voltage-gated channel auxiliary subunit gamma 7): modulator; ChEMBL
- ENO2 (enolase 2): NCI
- CACNA2D3 (calcium voltage-gated channel auxiliary subunit alpha2delta 3): modulator; ChEMBL
- CACNA2D4 (calcium voltage-gated channel auxiliary subunit alpha2delta 4): modulator; ChEMBL
- CACNA1G (calcium voltage-gated channel subunit alpha1 G): modulator; ChEMBL
- CACNG3 (calcium voltage-gated channel auxiliary subunit gamma 3): modulator; ChEMBL
- NOS1 (nitric oxide synthase 1): NCI
- OPRM1 (opioid receptor mu 1): PharmGKB
- CACNG1 (calcium voltage-gated channel auxiliary subunit gamma 1): modulator; ChEMBL
- CYP3A4 (cytochrome P450 family 3 subfamily A member 4): PharmGKB
- CACNA1F (calcium voltage-gated channel subunit alpha1 F): modulator; ChEMBL
- COMT (catechol-O-methyltransferase): PharmGKB
- ABCB1 (ATP binding cassette subfamily B member 1): NCI, PharmGKB
- CACNB1 (calcium voltage-gated channel auxiliary subunit beta 1): modulator; ChEMBL
- CACNA1A (calcium voltage-gated channel subunit alpha1 A): modulator; ChEMBL
- CACNG4 (calcium voltage-gated channel auxiliary subunit gamma 4): modulator; ChEMBL
- CYP3A5 (cytochrome P450 family 3 subfamily A member 5): PharmGKB
- CACNA1E (calcium voltage-gated channel subunit alpha1 E): modulator; ChEMBL
- CACNB4 (calcium voltage-gated channel auxiliary subunit beta 4): modulator; ChEMBL
- CACNA1H (calcium voltage-gated channel subunit alpha1 H): modulator; ChEMBL
- CACNA1I (calcium voltage-gated channel subunit alpha1 I): modulator; ChEMBL
- CACNA1D (calcium voltage-gated channel subunit alpha1 D): modulator; ChEMBL
- CACNB3 (calcium voltage-gated channel auxiliary subunit beta 3): modulator; ChEMBL
- CACNG8 (calcium voltage-gated channel auxiliary subunit gamma 8): modulator; ChEMBL
- CACNG5 (calcium voltage-gated channel auxiliary subunit gamma 5): modulator; ChEMBL
- CACNA1C (calcium voltage-gated channel subunit alpha1 C): modulator; ChEMBL
- CYP2C19 (cytochrome P450 family 2 subfamily C member 19): PharmGKB
- CYP2D6 (cytochrome P450 family 2 subfamily D member 6 (gene/pseudogene)): PharmGKB
- CACNG6 (calcium voltage-gated channel auxiliary subunit gamma 6): modulator; ChEMBL
- CYP2C9 (cytochrome P450 family 2 subfamily C member 9): PharmGKB
- KCNQ3 (potassium voltage-gated channel subfamily Q member 3): activator; GuideToPharmacology
- SLC7A5 (solute carrier family 7 member 5): PharmGKB
